RPLP1
Homo sapiens, miEAA, miRTarBase mature

microRNAs (24):
hsa-miR-4748, hsa-miR-26b-5p, hsa-miR-877-5p, hsa-miR-3188, hsa-miR-1180-3p, hsa-miR-92a-3p, hsa-miR-4464, hsa-miR-296-3p, hsa-miR-32-5p, hsa-miR-320a-3p, hsa-miR-5010-3p, hsa-miR-208a-5p, hsa-miR-3692-3p, hsa-miR-186-5p, hsa-miR-6509-3p, hsa-miR-324-3p, hsa-miR-208b-5p, hsa-miR-423-3p, hsa-miR-4436b-5p, hsa-miR-204-5p, hsa-miR-16-5p, hsa-miR-3605-3p, hsa-miR-744-5p, hsa-miR-100-5p
